# bupivacaine

Organism: Homo sapiens
Source: DSigDB
Evidence: text mining of abstracts

Genes named with it (16):
- CD2 (CD2 molecule): PMID 21906061, 21492393, 23257888, 22919988, 24754569
- GINS1 (GINS complex subunit 1): PMID 24575769, 23648056, 23493578, 24754569, 20488929
- CD6 (CD6 molecule): PMID 23038415, 22577905, 24348291, 20560386, 22911223, 23777947
- WDR35 (WD repeat domain 35): PMID 23227925, 24466034, 24466034, 24859235, 24859235
- MCPH1 (microcephalin 1): PMID 23941864, 20418308, 22037638, 23877627, 23646246, 24303150
- FLVCR1 (FLVCR choline and heme transporter 1): PMID 23123039, 20643364, 23633858, 23901290, 21959614, 21804802
- ARSA (arylsulfatase A): PMID 21696081, 24763888, 23601262, 23242731, 24701571, 24565127
- HBB (hemoglobin subunit beta): PMID 24651230, 23672318, 22776810, 21474028, 24648572
- PLXNA3 (plexin A3): PMID 23494675, 24212478, 22772854, 21440831, 22911223, 21067823
- LDHA (lactate dehydrogenase A): PMID 21857272, 22343474, 20038443, 20038443, 23658789, 24833065
- TNF (tumor necrosis factor): PMID 22508732, 20144702, 20144702, 20144702, 22206492, 22974957
- CASP3 (caspase 3): PMID 23514721, 21555934, 23227925, 23661215, 24228138, 22753757
- PGAP1 (post-GPI attachment to proteins inositol deacylase 1): PMID 22619612, 21178911, 20645509, 23588866, 22428471, 20125070
- INS (insulin): PMID 22567005, 20645509, 22220227, 22220227, 23408227, 23372886
- MYOG (myogenin): PMID 24259835, 22220412, 20957412, 22206492, 22893480, 24124612
- IL6 (interleukin 6): PMID 22337568, 21306709, 21306709, 22379941, 22206492, 21865496
